Organism: Homo sapiens
Source: MSigDB 2026.2.Hs, GO biological process

Members (286):
ABCB8, ABITRAM, ABL1, ACTN2, ADCY10, ADD1, ADD2, ADD3, ADNP, AKT1S1, ALOX15, ALS2, AMOT, ANAPC2, ANO6, AP2M1, APOE, AQP1, AQP11, AQP12A, AQP12B, AQP4, ARF6, ARFGEF1, ARHGAP18,
ARHGAP28, ARHGAP35, ARHGAP4, ARHGAP40, ARHGAP5, ARPC5, ARPC5L, ASB2, ATP13A2, AVIL, BAG4, BAIAP2, BAIAP2L1, BAIAP2L2, BCL11A, BDNF, BIN1, BLOC1S1, BLOC1S2, BMPR2, BORCS5, BORCS6, BORCS7, BORCS8, BRK1,
C15orf62, CAPG, CAPZA1, CAPZA2, CAPZA3, CAPZB, CARMIL1, CARMIL2, CAV3, CCDC51, CCL11, CCL21, CCL24, CCL26, CCR7, CDC42EP1, CDC42EP2, CDC42EP3, CDC42EP4, CDC42EP5, CDH1, CDH2, CDHR2, CDHR5, CDKL3,
CDKL5, CFL1, CFL2, CHMP3, CLASP2, CLCN3, CLCN6, CLN3, CLNS1A, COTL1, CRACD, CSF3, CTTN, CXCL12, CYFIP1, CYFIP2, CYRIA, CYRIB, DAAM2, DCC, DEPTOR, DIP2B, DISC1, DNAJC16, DNM1,
DNM2, DSCAM, EDN1, EFNA5, ELAVL1, EPHA7, EPS8, ESAM, EVL, EZR, F2RL1, FCHSD1, FCHSD2, FER, FGF13, FLII, GBA2, GDI1, GNB3, GOLGA4, GPRC5B, GSK3B, GSN, HAX1, HCK,
HCLS1, HIP1R, HP1BP3, HSP90AA1, ISLR, ISLR2, JUP, KANK1, KANK2, KANK3, KANK4, KCNK6, KCNMA1, KIAA0319, KXD1, L1CAM, LAMTOR4, LAMTOR5, LATS1, LIMA1, LIMK1, LMOD1, LMOD2, LMOD3, LRRC8A,
LRRC8E, MACF1, MAG, MAP1B, MAP2, MAP3K13, MAP3K7, MAPT, MEGF8, MIR214, MSN, MT3, MTOR, MTPN, MYADM, MYO3A, MYO3B, NAA80, NCK1, NCK2, NCKAP1, NCKAP1L, NEB, NHERF1, NRCAM,
NRP1, NTN1, OLFM1, OXSR1, P2RX7, PAFAH1B1, PAK1, PAK3, PDXP, PEX11A, PEX11B, PEX11G, PFN1, PFN2, PFN3, PICALM, PIK3CA, PLEK, PLEKHG2, PLEKHH2, PLS1, PLXNA3, PLXNA4, POU4F2, PREX1,
PRKCD, PRKCE, PRKD1, PRR16, PTEN, PTK2B, PTPRS, PUM2, PYCARD, RAB21, RAB22A, RAB3B, RAB5A, RAP1GAP2, RARG, RASA1, RDX, RGMA, RHOA, RIN3, RNF6, RPTOR, RTN4, RTN4R, RUFY3,
SCIN, SCT, SCTR, SEMA3A, SEMA3G, SEMA4D, SEMA5A, SEMA6C, SEMA6D, SEMA7A, SH3BP1, SHANK3, SHTN1, SIN3A, SLC12A1, SLC12A2, SLC12A4, SLC12A6, SLC26A5, SLIT1, SLIT2, SMURF1, SNAPIN, SNX9, SPP1,
SSH1, SSH2, SSH3, STK39, SVIL, SWAP70, TENM1, TMOD1, TMOD2, TMOD3, TMOD4, TMSB4X, TMSB4Y, TRIM46, TRIOBP, TRPC5, TRPV2, TRPV4, TWF1, TWF2, UCN, ULK1, ULK2, USH1C, VASP,
VEGFA, VIL1, VILL, VIM, WAS, WASHC2C, WDR1, WNK1, WNK3, WNT7B, ZFYVE27

Gene set: GOBP_REGULATION_OF_CELLULAR_COMPONENT_SIZE
regulation of cellular component size
Exact source: GO:0032535
